# shelterin complex

Organism: Bos taurus
Source: Gene Ontology annotations
Aspect: cellular component
Evidence codes: IBA biological aspect of ancestor; IEA electronic annotation

A nuclear telomere cap complex that is formed by the association of telomeric ssDNA- and dsDNA-binding proteins with telomeric DNA, and is involved in telomere protection and recruitment of telomerase. The complex is known to contain TERF1, TERF2, POT1, RAP1, TINF2 and ACD in mammalian cells, and Pot1, Tpz1, Rap1, Rif1, Rif2 and Taz1 in Saccharomyces. Taz1 and Rap1 (or their mammalian equivalents) form a dsDNA-binding subcomplex, Pot1 and Tpz1 form an ssDNA-binding subcomplex, and the two subcomplexes are bridged by Poz1, which acts as an effector molecule along with Ccq1.

Genes annotated directly (6):
- TERB1 (telomere repeat binding bouquet formation protein 1): colocalizes with, IEA
- ACD (ACD shelterin complex subunit and telomerase recruitment factor): part of, IEA
- TINF2 (TERF1 interacting nuclear factor 2): part of, IEA
- TERF2IP (TERF2 interacting protein): part of, IBA; IEA
- TERF2 (telomeric repeat binding factor 2): part of, IBA
- POT1 (protection of telomeres 1): part of, IEA

Identifier: GO:0070187
Synonyms: Pot1 complex; Pot1-Tpz1 complex; telosome
Parent terms: is a nuclear telomere cap complex
